# Thymus-memory b cell

Organism: Homo sapiens
Source: Harmonizome dataset Tabula Sapiens Gene-Cell Associations
Set type: cell type
Association: gene-cell type associations by differential expression of gene across cell types
Measurement: gene expression by RNA-seq

memory b cell from thymus associated with CL_0000787 (Tabula Sapiens)

Genes (100):
BTBD18, TP53INP1, CLNK, SPDYE5, CIITA, PKD2L2, SYCP3, SPDYE16, SPDYE3, OR52N4, GOLGA8J, SEZ6, LHX4, ADAM28, MCOLN2, OR56B1, L3MBTL3, NUTM2G, PRSS51, PRR33, SPDYE1, GPR151, MICAL3, KCNMB3, TRAF5,
CHRM5, ITPR1, BAIAP3, ARL13A, CIMAP1A, KCNC1, TCOF1, INPP5D, TLR6, ZNF736, TNFRSF13C, GSAP, STAG3, SP100, FCHSD2, SCIMP, ANKRD44, ZNF26, TNR, PARP15, SHISA8, MDGA1, PIP4K2A, ZNF92, BCL11A,
MGAT5, RAB37, DENND3, CD79B, GLRA3, ADD2, ST6GAL1, ZNF439, SEL1L3, ZC3H12D, TMEM156, TFEB, SPATA21, OR56B2, IFNK, TLR10, HVCN1, SP140L, ZNF441, ATM, ERICH6B, RABEP2, TRIM22, NLRP9, SNX22,
PTK2B, PLCG2, SLC6A16, TLE3, NCOA3, BCAS4, GNG7, TAS2R46, IKZF3, USP6NL, KCNJ9, RNGTT, CD52, ZNF66, ATF7IP, ZNF107, AIM2, TLE1, TSPYL6, ERMN, ASB14, GPR82, RHBDF2, PATL2, ZGRF1
